EZH2-23942234-MYOBLASTS AND MYOTUBES-MOUSE
Mus musculus (genes given as human orthologs), Harmonizome dataset ChEA Transcription Factor Binding Site Profiles

Study: PMID:23942234
Set type: transcription factor binding site profile
Association: gene-transcription factor binding site profile associations from low-throughput or high-throughput transcription factor functional studies
Measurement: association by data aggregation

Genes (877):
A4GALT, AAAS, ABCA2, ABCA4, ABHD17A, ABLIM2, ACAN, ACHE, ACOX1, ACP7, ACTA1, ACTN3, ACVR1B, ACVRL1, ADAD2, ADAM11, ADAM33, ADCY5, ADCY6, ADCY8, ADGRB1, ADPRS, ADRA2B, AFAP1, AGAP2,
AICDA, AIMP1, ALDH1L1, ALG12, ALOX12, ALPL, ALX3, AMH, ANKS1A, ANKS1B, ANXA2, AOC2, AP3D1, AP4S1, AQP3, ARHGAP22, ARHGAP27, ARHGAP45, ARID1B, ARID2, ARID3C, ARPC1B, ASAP1, ASAP3, ASB8,
ASCL1, ASH1L, ASIC2, ASPNAT, ATCAY, ATP5MC2, B3GAT2, B3GNT6, B3GNT8, B4GALNT2, B4GALT7, BAG6, BANF2, BARX2, BCAN, BCL11A, BCL6, BCL7A, BDH2, BHLHE23, BIRC6, BLTP3B, BMP3, BRD8, BSG,
BYSL, C11orf96, C12orf43, C8G, CA4, CACNA1A, CACNA1I, CACNA2D2, CACNB2, CACNB3, CACNG2, CAMK2B, CAMK4, CARMIL2, CASZ1, CAVIN1, CBFA2T3, CBLN1, CCDC102A, CCDC187, CCDC30, CCDC85C, CCNF, CCNJL, CCNO,
CCNT1, CCR10, CCS, CD160, CD24, CD244, CD5, CDC42BPB, CDC42EP1, CDCA4, CDH20, CDH22, CDK5R2, CDK5RAP2, CDK8, CDX2, CECR2, CELSR1, CELSR3, CENPE, CEP131, CEP170B, CEP350, CHADL, CHGB,
CHL1, CHRAC1, CHST12, CIMAP1B, CLCN2, CLIP1, CMAHP, CMKLR2, CNGB1, CNIH3, CNN2, CNPY1, COL23A1, COL26A1, COL2A1, COL4A2, COL5A1, COL6A3, COLGALT2, COMP, CORO1C, COXFA4L2, CPSF1, CPSF4, CRABP1,
CRB3, CRCP, CRHR1, CRHR2, CRISPLD2, CRTAC1, CRYBG3, CSF1, CSF2RA, CTDSPL2, CTH, CTNNA3, CTNNB1, CTNNBIP1, CXCL14, CYP24A1, CYP26A1, CYP2U1, CYP2W1, DAP, DCAF15, DCAF5, DCLK2, DCTPP1, DDR1,
DDX23, DDX27, DDX3X, DDX54, DENND3, DENND6A, DEPTOR, DGAT1, DGCR2, DGKA, DGKI, DHODH, DHRS3, DHX37, DIP2A, DIPK1C, DIRAS1, DIRAS2, DISP2, DLGAP2, DLGAP4, DLX5, DMRTA1, DNAH10, DNAH17,
DNAH2, DNMT3A, DNMT3B, DOCK1, DOCK9, DOT1L, DPF3, DPY19L3, DPYSL5, DRC4, DRGX, DST, DUOXA1, DUS3L, DUSP5, DZIP1L, E2F3, ECEL1, EFCC1, EFNA2, EGR4, EIF3D, ELFN1, ELFN2, ELP1,
ELP6, EMC3, EMX1, ENTHD1, EP300, EPB41L2, EPHA8, EPPK1, ERCC4, ERCC8, ESPN, ESRP1, ESRRB, F12, FADS2, FAM149B1, FAM163A, FAM171B, FAM193B, FAM229A, FAM43A, FAM43B, FAM78A, FARP1, FARSA,
FBRSL1, FBXL18, FBXL19, FBXL20, FBXL21P, FBXL9P, FBXO17, FBXO2, FBXO25, FES, FEV, FEZF2, FGD2, FGF4, FGF9, FGFR3, FHOD1, FIBCD1, FILIP1L, FJX1, FKBP8, FLNA, FLNB, FLNC, FLYWCH1,
FNDC3B, FOXB1, FOXD1, FOXD4, FOXK1, FOXL2, FOXN4, FOXQ1, FOXRED2, FSTL3, G3BP1, GABBR1, GAD2, GAK, GALNT16, GALNT9, GALR2, GALR3, GAREM1, GAS2L2, GBX1, GBX2, GCGR, GDF15, GET1,
GFI1, GGA1, GGN, GIT1, GJC2, GLI1, GLIS1, GNAS, GNG7, GOLGA7B, GPAA1, GPC1, GPN3, GPR173, GPRIN2, GRAP, GREB1, GRID1, GRIN1, GRIN3B, GRK5, GRM8, GSC2, GSX2, HAPLN4,
HAS1, HCN2, HCRTR1, HEATR3, HECTD2, HECTD4, HELT, HENMT1, HES2, HES3, HES6, HGH1, HGS, HHIPL1, HIP1, HKDC1, HLA-A, HMBOX1, HMX3, HNF1B, HNRNPM, HOXB13, HOXB3, HOXB5, HOXB6,
HOXB7, HOXB8, HOXB9, HOXD10, HOXD9, HRH3, HRK, HS3ST6, HSPA5, HTR7, IBA57, IFT140, IFT22, IGF2BP1, IGFBPL1, IHH, IL1RAPL1, IL23A, INA, INHBB, INSIG2, INSL3, IRS4, ITGB4, ITLN1,
ITPR3, JADE1, JADE2, JAK3, JAKMIP1, JARID2, KCNA2, KCNC4, KCNG1, KCNH3, KCNH6, KCNJ4, KCNJ9, KCNK12, KCNK13, KCNK15, KCNK4, KCNQ2, KCTD20, KDM2A, KDM6B, KIF13A, KIF1A, KIF20A, KIF21A,
KIF26A, KLF10, KMT5A, KREMEN2, KRT83, LAMA5, LAMB2, LAMC1, LARS2, LBX1, LEMD1, LETM1, LGR5, LGR6, LHX1, LHX3, LHX4, LHX5, LHX8, LIFR, LIMA1, LIN28A, LITAF, LLGL1, LLGL2,
LMF1, LMF2, LMNB2, LMTK1, LMTK3, LMX1B, LONP1, LPAR5, LRMDA, LRP1, LRRC10B, LRRC24, LRRC26, LRRC3C, LRRC8C, LRSAM1, LTB4R2, LTBP1, LY6H, LZTR1, MAFA, MAP3K2, MAP4K3, MAPK11, MAPK12,
MAPK6, MAPKAPK3, MAPKAPK5, MAST1, MAT2A, MATN4, MCM2, MCM3AP, MCTS2, MDGA2, MED13L, MED15, MED16, MEF2D, MEGF8, MGAT4B, MGAT5B, MIAT, MICALL2, MIDN, MIGA1, MIR5100, MIR9-3, MISP, MITF,
MLEC, MLXIPL, MNX1, MOGS, MPST, MROH1, MRPS18B, MRTFA, MSH5, MTA1, MTA3, MTERF1, MTHFD2L, MTRR, MTSS1, MYB, MYBBP1A, MYH10, MYH9, MYO10, MYO1C, MYO7B, MYO9B, N4BP1, NAALADL1,
NBR1, NCAM2, NCAN, NCAPG2, NCEH1, NCLN, NCOR2, NDNF, NDUFS7, NEFL, NEUROD2, NEUROG1, NEUROG2, NFASC, NFATC2, NFIC, NFIX, NINJ2, NISCH, NKD1, NKIRAS2, NKX2-5, NKX2-6, NKX3-1, NLRP6,
NOP2, NOTUM, NPAS1, NPAS3, NPAS4, NPTX1, NR2E1, NR4A1, NRG2, NRXN2, NSF, NTN5, NTRK1, NUAK1, OASL, OCLN, OLIG2, ONECUT3, OR10K2, OTX2-AS1, OVOL1, OVOL2, P3H1, P4HA2, PABPC4,
PAK6, PANX2, PAX2, PAX7, PCK2, PCOLCE, PDAP1, PDE4C, PDGFB, PER1, PER2, PFDN4, PGBD5, PHACTR2, PHC3, PHF21B, PHLPP2, PICK1, PIK3C2G, PISD, PITX1, PKP4, PLCB2, PLEC, PLK5,
PLXNB2, PLXNC1, PNISR, PNPLA7, PODNL1, POLR1E, POLR3A, POU3F1, POU3F3, POU4F2, PPARA, PPHLN1, PPP1R13B, PPP1R1B, PPP1R8, PPP2R5D, PPP3CA, PPP6R2, PRDM12, PRDM6, PREX1, PRIM1, PRKACA, PRKAR1B, PRKCH,
PRLHR, PRMT2, PROC, PROSER1, PRPF8, PRPH, PRR14L, PRR15L, PRSS21, PSD, PSMB9, PTGER3, PTPRJ, PTPRU, PTX4, PUS7L, PVALB, QRICH2, RAB11FIP3, RAB3A, RAC2, RAD23A, RAD23B, RADIL, RAP1GAP,
RAPGEF3, RARA, RARG, RASA3, RASAL3, RASGRP2, RASSF2, RBFOX3, RDH5, RELB, RHOBTB1, RIMS2, RIOK3, RIPPLY2, RMDN2, RMND5B, RNA45S5, RNF150, RNF220, RNF38, RNF8, RPH3AL, RPRML, RPS6KL1, RRP12,
RRP7A, RTBDN, RTN1, SACK1H, SALL4, SAMD4A, SAP30BP, SBF1, SCARB1, SCARF2, SCFD2, SCO2, SCRIB, SCRT1, SCRT2, SEC14L1, SEC24D, SECISBP2L, SEMA4D, SEMA6B, SERINC5, SETX, SEZ6, SF3A1, SFI1,
SFRP5, SFSWAP, SFXN3, SGSM3, SHANK1, SHB, SHISA8, SHQ1, SIM2, SIRPA, SIX6, SKOR1, SLC11A2, SLC12A3, SLC16A9, SLC18A3, SLC1A2, SLC25A51, SLC2A7, SLC30A3, SLC32A1, SLC35D3, SLC38A6, SLC45A3, SLC4A1,
SLC52A2, SLC52A3, SLC6A20, SLC6A5, SLC7A14, SLC9A3, SLC9A5, SLC9C1, SMO, SNAI3, SNAP25, SNORA17B, SNORD37, SOAT2, SOCS7, SOS1, SOST, SOX14, SOX18, SOX2, SOX5, SP9, SPACA1, SPATA13, SPHK1,
SPPL2B, SQSTM1, SRCIN1, SRD5A2, SRGAP3, SRP68, SRRM3, ST6GALNAC6, STAU2, STIL, STK10, STK40, STN1, STRADB, STRN, STXBP1, SUPT6H, SVOP, SYBU, SYCE3, SYNE1, SYNJ2, SYT16, SYT2, SYT6,
TAF5, TAF8, TBC1D14, TBKBP1, TBX21, TCF7L1, TCF7L2, TCHH, TDRP, TEAD3, TERB1, TES, TESC, TET3, TEX14, TEX2, TEX26, TEX35, TFAP2E, TFAP4, TFCP2, TFEB, TG, TGFBI, TGFBR3,
TGM7, THADA, THAP1, THOC6, THOP1, THPO, TIGD5, TLE5, TLX1, TLX2, TM7SF2, TMBIM6, TMEM132A, TMEM151B, TMEM267, TMEM270, TNPO2, TNRC18, TNRC6C, TNS1, TNS2, TNXB, TOP1MT, TP53I11, TP73,
TPGS1, TRERF1, TRIL, TRIM50, TRIM67, TRIM71, TRIO, TRIOBP, TRMT1, TROAP, TRPC3, TRRAP, TSPAN15, TSPAN5, TTBK1, TTC16, TTC28, TTC7A, TTC9B, TTLL12, TTLL6, TULP4, TXNRD1, UBAP2, UBE2Q2,
UBQLN4, UGGT2, UNC13D, UNC5A, UNCX, VARS2, VAX1, VEGFA, VIPR2, VPS18, VPS37B, VWA2, VWA5B2, VWF, WARS1, WBP1L, WBP2, WDR13, WDR33, WFIKKN1, WIPF1, WNK2, WNK4, WNT1, WNT3,
WNT3A, WNT6, WNT7A, WNT7B, WWP2, XKR7, YPEL4, YWHAG, ZC3H7A, ZDHHC14, ZFPM1, ZFTRAF1, ZFYVE28, ZIC2, ZNF143, ZNF213, ZNF319, ZNF385A, ZNF408, ZNF423, ZNF512B, ZNF513, ZNF839, ZNFX1, ZNRF2,
ZSWIM4, ZZEF1
